GO term: histone H3K deacetylase activity
Species: Drosophila melanogaster
Database: Gene Ontology annotations
Description: Removal of an acetyl group from a lysine residue in a histone H3.
Identifier: GO:0141050
Parent terms: is a histone deacetylase activity
Child terms with annotated genes: histone H3K14 deacetylase activity, NAD-dependent (1); histone H3K9 deacetylase activity, NAD-dependent (2); histone H3K18 deacetylase activity, NAD-dependent (1)
Aspect: molecular function
Evidence codes: IEA electronic annotation

Genes annotated directly (1):
- Sirt6 (Sirtuin 6): enables, IEA

Further genes annotated to more specific terms (2):
Sirt1, Sirt7
